# GTPase activity (GO:0003924)

Organism: Caenorhabditis elegans
Source: WormEnrichr library GO Molecular Function 2018
Set type: genes annotated to a Gene Ontology molecular function

Genes (91):
gpa-11 B0207.6 rab-11.1 gpa-17 ced-10 aex-6 evl-20 Y71H2AM.12 erfa-3 rap-1 ran-1 rab-30 hbs-1 C52B11.5 rab-35 gpa-13 rabr-3 rabr-2 gop-2 gpa-7 gpa-18 rab-19 rab-7 unc-108 ral-1
rab-33 raga-1 chw-1 C18B2.5 eat-3 gpa-14 rab-11.2 sar-1 ragc-1 rab-14 rab-3 gpa-8 gpc-1 gex-4 rab-10 rho-1 glo-1 gpa-16 F38A1.8 arl-6 gpa-6 unc-61 gsa-1 gfm-1 crp-1
gpa-1 mig-2 rab-1 ntp-1 gpa-3 rabr-4 gpa-15 rab-39 gpa-2 rab-28 egl-30 eef-1A.1 cdc-42 rab-8 drp-1 gpa-4 gpa-5 Y71F9AR.2 odr-3 let-60 fzo-1 tag-151 rab-37 rab-18 gpa-12
miro-1 Y61A9LA.10 C56E6.2 rsef-1 rabr-1 mtg-1 gpa-10 rab-6.2 rac-2 rab-6.1 rab-5 gpa-9 unc-59 rab-21 dyn-1 goa-1
